kinase binding
Homo sapiens, Gene Ontology annotations

Binding to a kinase, any enzyme that catalyzes the transfer of a phosphate group.

Identifier: GO:0019900
Parent terms: is a enzyme binding
Child terms with annotated genes: protein kinase binding (698); phosphatidylinositol 3-kinase catalytic subunit binding (3)
Aspect: molecular function
Further genes annotated only to more specific terms: 674
Evidence codes: IBA biological aspect of ancestor; IDA direct assay; IEA electronic annotation; IPI physical interaction; ISS sequence or structural similarity; NAS non-traceable author statement

Genes annotated directly (84):
- ABI2 (abl interactor 2): enables, NAS PMID:8649853
- AKT1 (AKT serine/threonine kinase 1): enables, IPI with PINK1 PMID:21177249
- ATF5 (activating transcription factor 5): enables, IPI with NLK PMID:25512613
- ATP1A4 (ATPase Na+/K+ transporting subunit alpha 4): enables, ISS (occurs in sperm; occurs in membrane raft)
- AURKB (aurora kinase B): enables, IPI with PLK1 PMID:23036704
- BARD1 (BRCA1 associated RING domain 1): enables, NAS PMID:15782130
- BCAR3 (BCAR3 adaptor protein, NSP family member): enables, IPI with EGFR PMID:18722344
- BTG1 (BTG anti-proliferation factor 1): enables, NAS PMID:9820826
- CAB39 (calcium binding protein 39): enables, IPI with STK11 PMID:19892943
- CARD16 (caspase recruitment domain family member 16): enables, IPI with RIPK2 PMID:11432859; IPI with RIPK2 PMID:11536016; IPI with RIPK2 PMID:15383541
- CASP1 (caspase 1): enables, IPI with RIPK2 PMID:11432859; IPI with RIPK2 PMID:11536016; IPI with RIPK2 PMID:15383541
- CD160 (CD160 molecule): enables, IPI with LCK PMID:11978774
- CDC37 (cell division cycle 37, HSP90 cochaperone): enables, IPI with UniProtKB:O70405 PMID:21855797; IEA
- CEACAM1 (CEA cell adhesion molecule 1): enables, IPI with SRC PMID:7478590
- CEBPA (CCAAT enhancer binding protein alpha): enables, IPI with CDK4 PMID:15107404; IPI with CDK2 PMID:15107404; IEA
- CHIA (chitinase acidic): enables, IPI with EGFR PMID:18824549
- CHP1 (calcineurin like EF-hand protein 1): enables, ISS
- CNOT9 (CCR4-NOT transcription complex subunit 9): enables, IPI with AKT1 PMID:20878056
- CRK (CRK proto-oncogene, adaptor protein): enables, IPI with EGFR PMID:18722344
- CTNNB1 (catenin beta 1): enables, IPI with GSK3B PMID:8638126
- DAB2IP (DAB2 interacting protein): enables, IPI with RIPK1 PMID:17389591
- DGKD (diacylglycerol kinase delta): enables, IPI with DGKH PMID:12810723
- DGKH (diacylglycerol kinase eta): enables, IPI with DGKD PMID:12810723
- DGKQ (diacylglycerol kinase theta): enables, IPI with PRKCH PMID:15632189; IPI with PRKCE PMID:15632189
- DLG1 (discs large MAGUK scaffold protein 1): enables, IDA PMID:21119615; IEA
- DLG2 (discs large MAGUK scaffold protein 2): enables, IDA PMID:21119615; IEA
- DLG3 (discs large MAGUK scaffold protein 3): enables, IDA PMID:21119615; IEA
- DLG4 (discs large MAGUK scaffold protein 4): enables, IDA PMID:21119615; IEA
- EEF1A1 (eukaryotic translation elongation factor 1 alpha 1): enables, IPI with SPHK2, SPHK1 PMID:18263879
- EGFR (epidermal growth factor receptor): enables, IPI with CRK PMID:18722344; IPI with DGKQ PMID:22732145
- EIF4ENIF1 (eukaryotic translation initiation factor 4E nuclear import factor 1): enables, IPI with MAPK8 PMID:22966201
- EMP2 (epithelial membrane protein 2): enables, IPI with PTK2 PMID:19494199
- FAS (Fas cell surface death receptor): enables, IPI with RIPK1 PMID:7538908
- FCRL3 (Fc receptor like 3): enables, IPI with ZAP70, SYK PMID:19843936
- FLNA (filamin A): enables, IPI with SYK PMID:20713593
- GADD45A (growth arrest and DNA damage inducible alpha): enables, IPI with AURKA PMID:20460379
- HSP90AB1 (heat shock protein 90 alpha family class B member 1): enables, IPI with PRKCE PMID:20353823; IPI with UniProtKB:O70405 PMID:21855797; IEA
- HTT (huntingtin): enables, IPI with ULK1 PMID:25686248
- LAPTM4B (lysosomal protein transmembrane 4 beta): enables, IPI with PIP5K1C PMID:25588945
- LRRC14 (leucine rich repeat containing 14): enables, IPI with IKBKB, CHUK PMID:27426725; IBA
- MIDN (midnolin): enables, ISS PMID:24187134
- MOB1B (MOB kinase activator 1B): enables, IPI with STK38L PMID:15197186
- MYCN (MYCN proto-oncogene, bHLH transcription factor): enables, IPI with AURKA PMID:27837025
- MYOM1 (myomesin 1): enables, IPI with CKM PMID:12972258; IBA
- MYOM2 (myomesin 2): enables, IPI with CKM PMID:12972258
- PARK7 (Parkinsonism associated deglycase): enables, IPI with PINK1 PMID:19229105
- PARP16 (poly(ADP-ribose) polymerase family member 16): enables, IPI with ERN1 PMID:23103912; IPI with EIF2AK3 PMID:23103912; IBA
- PARP6 (poly(ADP-ribose) polymerase family member 6): enables, IBA
- PARP8 (poly(ADP-ribose) polymerase family member 8): enables, IBA
- PDE8A (phosphodiesterase 8A): enables, IPI with RAF1 PMID:23509299
- PER1 (period circadian regulator 1): enables, IPI with CSNK1E PMID:15917222; IPI with CSNK1G2 PMID:15917222; IEA
- PFKL (phosphofructokinase, liver type): enables, IPI with PFKM PMID:6444721
- PFKM (phosphofructokinase, muscle): enables, IPI with PFKL PMID:6444721
- PINK1 (PTEN induced kinase 1): enables, IPI with AKT1 PMID:21177249
- PIP5K1A (phosphatidylinositol-4-phosphate 5-kinase type 1 alpha): enables, IDA PMID:15157668
- PLG (plasminogen): enables, IPI with UniProtKB:Q04LZ5 PMID:24196407
- POLR2A (RNA polymerase II subunit A): enables, IPI with SRPK2 PMID:28076779
- PPP2R5A (protein phosphatase 2 regulatory subunit B'alpha): enables, IPI with SPHK1 PMID:21075214
- PRKN (parkin RBR E3 ubiquitin protein ligase): enables, IPI with LIMK1 PMID:17512523; IPI with PINK1 PMID:19229105; IPI with PINK1 PMID:19880420; IPI with GCK PMID:24187134
- PTPN22 (protein tyrosine phosphatase non-receptor type 22): enables, ISS
- RAD23A (RAD23 nucleotide excision repair protein A): enables, IPI with CHEK1 PMID:26296656
- RB1 (RB transcriptional corepressor 1): enables, IDA PMID:16286473
- RPS3 (ribosomal protein S3): enables, IPI with AKT1 PMID:20605787
- SGO1 (shugoshin 1): enables, IDA PMID:18331714
- SIT1 (signaling threshold regulating transmembrane adaptor 1): enables, IPI with LCK PMID:10209036; IPI with FYN PMID:10209036; IBA
- SNAI1 (snail family transcriptional repressor 1): enables, IPI with GSK3B PMID:15448698
- SP100 (SP100 nuclear body protein): enables, IPI with HIPK2 PMID:14647468
- STRADA (STE20 related adaptor alpha): enables, IPI with STK11 PMID:19892943
- STUB1 (STIP1 homology and U-box containing protein 1): enables, IPI with LIMK1 PMID:17512523
- STX1A (syntaxin 1A): enables, IPI with DAPK1 PMID:12730201
- TAX1BP1 (Tax1 binding protein 1): enables, ISS; IEA
- TELO2 (telomere maintenance 2): enables, IPI with PRKDC (has input PRKDC) PMID:24657168
- TIAM1 (TIAM Rac1 associated GEF 1): enables, IPI with CSNK1E PMID:23109420; IPI with UniProtKB:Q9JMK2 PMID:23109420
- TNS2 (tensin 2): enables, IPI with SYK PMID:22019427
- TOLLIP (toll interacting protein): enables, IPI with IRAK1 PMID:10854325
- TRADD (TNFRSF1A associated via death domain): enables, IPI with RIPK1 PMID:8612133
- TRIP6 (thyroid hormone receptor interactor 6): enables, IPI with RIPK2 PMID:15657077
- TTC28 (tetratricopeptide repeat domain 28): enables, IPI with AURKB PMID:23036704
- TTI1 (TELO2 interacting protein 1): enables, IPI with IP6K2 (has input IP6K2) PMID:24657168
- UBQLN1 (ubiquilin 1): enables, IPI with MTOR PMID:11853878
- WDCP (WD repeat and coiled coil containing): enables, IPI with HCK PMID:25469238; IBA
- WWC1 (WW and C2 domain containing 1): enables, IPI with PRKCI PMID:24682284; IPI with LATS2 PMID:24682284; IBA; IEA
- WWC2 (WW and C2 domain containing 2): enables, IPI with PRKCI PMID:24682284; IPI with LATS2 PMID:24682284; IBA; IEA
- WWC3 (WWC family member 3): enables, IPI with PRKCI PMID:24682284; IPI with LATS2 PMID:24682284; IBA; IEA

Genes annotated directly: enables, IEA (20):
- AP2A2 (adaptor related protein complex 2 subunit alpha 2)
- CEBPB (CCAAT enhancer binding protein beta)
- CRY1 (cryptochrome circadian regulator 1)
- CRY2 (cryptochrome circadian regulator 2)
- DUSP12 (dual specificity phosphatase 12)
- ERRFI1 (ERBB receptor feedback inhibitor 1)
- GFAP (glial fibrillary acidic protein)
- HPCA (hippocalcin)
- ITGB1BP1 (integrin subunit beta 1 binding protein 1)
- JAKMIP1 (janus kinase and microtubule interacting protein 1)
- JAKMIP2 (janus kinase and microtubule interacting protein 2)
- JAKMIP3 (Janus kinase and microtubule interacting protein 3)
- LDHB (lactate dehydrogenase B)
- NTRK1 (neurotrophic receptor tyrosine kinase 1)
- PER3 (period circadian regulator 3)
- PFKFB2 (6-phosphofructo-2-kinase/fructose-2,6-biphosphatase 2)
- PPP1R9B (protein phosphatase 1 regulatory subunit 9B)
- RASGRP3 (RAS guanyl releasing protein 3)
- SLC2A1 (solute carrier family 2 member 1)
- TNFAIP3 (TNF alpha induced protein 3)
